Organism: Homo sapiens
Source: ChEA3 tissue library, upper GI
Content: genes co-expressed with the factor in samples of this tissue

Co-expressed genes (300):
MRPS31P5 SUGT1P2 GUSBP1 SLC39A12 RP11-941H19.2 ZNF528 LEF1 ACVR2A ARMH4 SBF2 RP3-401D24.1 RP5-1099D15.1 ZNF154 ZNF573 RP11-51C14.1 MTND5P28 RP11-1079K10.1 BRDT OLIG3 DNAAF19 THRAP3P1 RP11-49P4.7 DYDC2 IARS2P1 CKS1BP7
RP11-107F6.4 NDUFB4P3 HES5 EBLN2 H2BC9 PAX3 TEX26 ASXL3 PAX8 FRG2C CTD-2026G22.1 AC087163.2 PRR13P2 PDCD6IPP2 FAM162B ALK ANKRD20A1 TUBBP8 LRRC75A ISM2 C21orf91 PKHD1 GCSAML BEND3P1 LEMD1
PRSS12 CH507-42P11.1 FYN ZFYVE9P1 TEX21P TRIM36 KCNJ13 L3MBTL1 R3HDM2P2 CACYBPP2 CRBN FAM187A BCORP1 RP3-384D21.2 UBE2Q2P1 MPPED2 PPM1L LMLN GAL3ST3 STMN1 SPDYE15 NEUROD4 CALHM6 CADM1 SUPT20H
KCTD14 PTPRN TMEM223 HDAC9 ZNF571 CTD-2331H12.8 AGAP7P PIN4P1 TMEM265 MACIR RP11-146B14.1 FXYD2 ZNF702P PKIA CCDC18 FAM13A LINC00674 SEPTIN7P8 GABARAPL2 DUSP19 RP4-665N4.4 CC2D2B KCNK12 FBP1 FXYD6-FXYD2
NPAP1 OLIG2 SYT16 POGLUT2P1 SETMAR SGCG EDN2 LRRC72 RP11-402L1.12 CHRNA5 HMGB1P31 NSD3 NUCKS1P1 R3HDM2 CHTOP RP11-12A20.7 PRR34 FBXO27 CADM3 KCTD16 CTTNBP2NL ZNF195 GON7 ZNF28 CCDC141
CIRBP TEKT1 PACSIN1 ZEB1 ATL1 AGT SMCO4 HSF2 RP11-124L9.2 ANKRD19P ZFP92 AASDHPPT RP11-815J4.6 ACTC1 CILK1 CFAP126 IQCC RP4-535B20.2 SLC5A12 RPL30P2 ZNF512 NUDT3 MAPK8IP2 ZNF197 IMPA1
SH2D3C TOP3BP1 RBMY2FP INA PRKG1 RP3-393P12.1 RP5-882O7.1 SLC30A5 B3GALT1 ZNF518A CTXN2 CDIPTOSP SLFN13 GS1-259H13.13 GAPDHP70 SBK1 ACSM3 PDZD11 SPEF1 SIAH1 ZNF678 DET1 ZNF608 MTND5P26 XKR7
C11orf97 PRAMEF17 PTPRG AC005014.5 TSEN34 SMAGP BMS1P1 MLYCD AGAP9 GABRA1 TBC1D26 SGSM1 LINC02881 SLC16A12 DMRTC1 RPRD1A RP3-454G6.2 RP11-574K11.31 ING3 RP1-130L23.1 CD33 RP11-643G16.4 PAIP2 ENO4 TEKT4
MTND4P16 MYH8 TTC6 UGT2B7 NKAIN1 RP11-49K24.6 ARL9 SCN3A NUDT4 RPL23AP49 SPDYE1 HMGN1P38 CTNND2 HRG DOCK10 THAP9 RP11-1023L17.1 RPL12P11 C2orf80 OR7E14P MYT1L BNIP3L ITGBL1 KANSL1L EID1
OR6C1 TTC14 RP11-260N14.1 RTL1 DNAAF3 CTD-2090I13.3 MAGI2 SATB1 CHST4 PDPK2P ARHGAP42 ANKRD20A7P AGAP5 ARL16 WTIP PHF21B GAS2L1P2 TRMT112P3 AP4B1 TET1 ZNF536 DNASE1L3 DYDC1 CTD-2302A16.2 ZNF718
LINC00680 ZNF519 RP1-302G2.5 RYBP SLC2A7 RPSAP41 GPR162 SRCIN1 MRPS6 SAMD12 HBG1 RP11-231N9.1 TCAP RBM8B PPIEL DCLK3 CA3 RP11-120J4.1 AC009120.3 XX-FW81066F1.2 CALM2 DNM1P51 FGF10 ANKRD30BP3 AKR1D1
AKTIP TRIM52 CCN6 SETD5 MYOM3 KCTD9P1 FAM86C2P GSTA2 GABARAP ULK4P2 AP000350.6 RP4-614O4.11 GNG2 RPL10L ELOB PCGF3 RSU1P3 ZC3H6 CWC15 LILRA4 CFAP99 SORCS1 GYPE H3C6 CHMP2B

Transcription factor: LCORL (ligand dependent nuclear receptor corepressor like)
